Organism: Homo sapiens
Source: Enrichr library BioPlanet 2019
Set type: genes taking part in a curated pathway
Resource: https://tripod.nih.gov/bioplanet/

Genes (99):
- IRF7 (interferon regulatory factor 7)
- IRF1 (interferon regulatory factor 1)
- VTN (vitronectin)
- MAP1LC3B (microtubule associated protein 1 light chain 3 beta)
- IL1A (interleukin 1 alpha)
- MTOR (mechanistic target of rapamycin kinase)
- MAP2K1 (mitogen-activated protein kinase kinase 1)
- CREG1 (cellular repressor of E1A stimulated genes 1)
- IL3 (interleukin 3)
- RNASEL (ribonuclease L)
- TP53 (tumor protein p53)
- RAF1 (Raf-1 proto-oncogene, serine/threonine kinase)
- SPARC (secreted protein acidic and cysteine rich)
- BRAF (B-Raf proto-oncogene, serine/threonine kinase)
- SERPINE1 (serpin family E member 1)
- KMT2A (lysine methyltransferase 2A)
- ING1 (inhibitor of growth family member 1)
- IL6ST (interleukin 6 cytokine family signal transducer)
- SQSTM1 (sequestosome 1)
- IFNG (interferon gamma)
- COMMD3-BMI1 (COMMD3-BMI1 readthrough)
- SH3GLB1 (SH3 domain containing GRB2 like, endophilin B1)
- MMP14 (matrix metallopeptidase 14)
- GABARAP (GABA type A receptor-associated protein)
- MDM2 (MDM2 proto-oncogene)
- RB1CC1 (RB1 inducible coiled-coil 1)
- AKT1S1 (AKT1 substrate 1)
- INHBA (inhibin subunit beta A)
- FKBP8 (FKBP prolyl isomerase 8)
- GSK3B (glycogen synthase kinase 3 beta)
- UVRAG (UV radiation resistance associated)
- CDKN1B (cyclin dependent kinase inhibitor 1B)
- ULK1 (unc-51 like autophagy activating kinase 1)
- SLC39A4 (solute carrier family 39 member 4)
- IGF1 (insulin like growth factor 1)
- MAPK1 (mitogen-activated protein kinase 1)
- CEBPB (CCAAT enhancer binding protein beta)
- MAP1LC3C (microtubule associated protein 1 light chain 3 gamma)
- SRC (SRC proto-oncogene, non-receptor tyrosine kinase)
- CXCL14 (C-X-C motif chemokine ligand 14)
- COL1A1 (collagen type I alpha 1 chain)
- TNFSF15 (TNF superfamily member 15)
- BMI1 (BMI1 proto-oncogene, polycomb ring finger)
- LAMP1 (lysosome associated membrane protein 1)
- SLC39A1 (solute carrier family 39 member 1)
- GSN (gelsolin)
- IFNB1 (interferon beta 1)
- BMP2 (bone morphogenetic protein 2)
- HRAS (HRas proto-oncogene, GTPase)
- IL1B (interleukin 1 beta)
- AMBRA1 (autophagy and beclin 1 regulator 1)
- ATG16L1 (autophagy related 16 like 1)
- HMGA1 (high mobility group AT-hook 1)
- E2F1 (E2F transcription factor 1)
- PTEN (phosphatase and tensin homolog)
- SERPINB2 (serpin family B member 2)
- IGFBP5 (insulin like growth factor binding protein 5)
- PIK3C3 (phosphatidylinositol 3-kinase catalytic subunit type 3)
- CDKN1A (cyclin dependent kinase inhibitor 1A)
- TGFB1 (transforming growth factor beta 1)
- HMGA1P8 (high mobility group AT-hook 1 pseudogene 8)
- MAP1LC3A (microtubule associated protein 1 light chain 3 alpha)
- JUN (Jun proto-oncogene, AP-1 transcription factor subunit)
- SLC39A2 (solute carrier family 39 member 2)
- ATG7 (autophagy related 7)
- PLAT (plasminogen activator, tissue type)
- RSL1D1 (ribosomal L1 domain containing 1)
- CD44 (CD44 molecule (IN blood group))
- ATG13 (autophagy related 13)
- CXCL1 (C-X-C motif chemokine ligand 1)
- IRF5 (interferon regulatory factor 5)
- IGF1R (insulin like growth factor 1 receptor)
- THBS1 (thrombospondin 1)
- CDKN2A (cyclin dependent kinase inhibitor 2A)
- MAP2K3 (mitogen-activated protein kinase kinase 3)
- IGFBP7 (insulin like growth factor binding protein 7)
- BCL2 (BCL2 apoptosis regulator)
- ING2 (inhibitor of growth family member 2)
- ATG3 (autophagy related 3)
- LAMP2 (lysosome associated membrane protein 2)
- IL6R (interleukin 6 receptor)
- CXCL8 (C-X-C motif chemokine ligand 8)
- INS (insulin)
- RB1 (RB transcriptional corepressor 1)
- COL10A1 (collagen type X alpha 1 chain)
- ATG10 (autophagy related 10)
- SLC39A3 (solute carrier family 39 member 3)
- CCL3 (C-C motif chemokine ligand 3)
- FN1 (fibronectin 1)
- MLST8 (MTOR associated protein MLST8)
- GABARAPL2 (GABA type A receptor associated protein like 2)
- IL6 (interleukin 6)
- IFI16 (interferon gamma inducible protein 16)
- CDC25B (cell division cycle 25B)
- ATG5 (autophagy related 5)
- GABARAPL1 (GABA type A receptor associated protein like 1)
- BECN1 (beclin 1)
- MAPK14 (mitogen-activated protein kinase 14)
- IL24 (interleukin 24)

Set: Senescence and autophagy
